Disease: Peroxisome biogenesis disorders
Species: Homo sapiens
Database: DisGeNET, all sources
UMLS: C1832200
Class: Disease or Syndrome

Score 0.3 or more (15):
- PEX1 (peroxisomal biogenesis factor 1)
- PEX6 (peroxisomal biogenesis factor 6)
- PEX10 (peroxisomal biogenesis factor 10)
- PEX12 (peroxisomal biogenesis factor 12)
- PEX26 (peroxisomal biogenesis factor 26)
- PEX2 (peroxisomal biogenesis factor 2)
- PEX13 (peroxisomal biogenesis factor 13)
- PEX3 (peroxisomal biogenesis factor 3)
- PEX16 (peroxisomal biogenesis factor 16)
- PEX14 (peroxisomal biogenesis factor 14)
- PEX19 (peroxisomal biogenesis factor 19)
- PEX7 (peroxisomal biogenesis factor 7)
- PEX5 (peroxisomal biogenesis factor 5)
- PEX11B (peroxisomal biogenesis factor 11 beta)
- PEX5L (peroxisomal biogenesis factor 5 like)

Score 0.1 to 0.3 (1):
PHEX

Score below 0.1, mostly text-mined (25):
CAT, GUCY2D, PINX1, APP, ATM, BGLAP, SLC25A20, CDKN2A, MAP3K8, HSD17B4, KTN1, FADS1, PLK1, SULT1E1, TIMP3, TNF, AAAS, MAMLD1, EDIL3, NUP42, PIPOX, EPB41L4B, PAF1, AAA1, H3P10
